microRNA set: RPL11
Species: Homo sapiens
Database: miEAA, miRTarBase mature

microRNAs (3):
hsa-miR-92a-3p, hsa-miR-150-3p, hsa-miR-505-5p
